Organism: Sus scrofa
Source: Gene Ontology annotations
Aspect: molecular function
Evidence codes: IEA electronic annotation

Genes annotated directly (3):
- GATB (glutamyl-tRNA amidotransferase subunit B): enables, IEA
- A0A4X1SN16: enables, IEA
- QRSL1 (glutaminyl-tRNA amidotransferase subunit QRSL1): enables, IEA

Further genes annotated to more specific terms (5):
GMPS, ASNS, CAD, CPS1, NADSYN1

GO term: carbon-nitrogen ligase activity, with glutamine as amido-N-donor
Catalysis of the transfer of the amide nitrogen of glutamine to a substrate. Usually composed of two subunits or domains, one that first hydrolyzes glutamine, and then transfers the resulting ammonia to the second subunit (or domain), where it acts as a source of nitrogen.
Identifier: GO:0016884
Parent terms: is a ligase activity, forming carbon-nitrogen bonds
Child terms with annotated genes: GMP synthase (glutamine-hydrolyzing) activity (1); NAD+ synthase (glutamine-hydrolyzing) activity (1); asparagine synthase (glutamine-hydrolyzing) activity (1); carbamoyl-phosphate synthase (glutamine-hydrolyzing) activity (2); asparaginyl-tRNA synthase (glutamine-hydrolyzing) activity (1); glutaminyl-tRNA synthase (glutamine-hydrolyzing) activity (2)
